Organism: Homo sapiens
Source: Harmonizome dataset HPO Gene-Disease Associations
Set type: phenotype
Association: gene-phenotype associations by mapping disease genes to disease phenotypes
Measurement: association by data aggregation

Genes (58):
H19, IDH2, NRAS, TG, MSH6, FLCN, PCM1, MDM2, SDHB, VHL, CDKN1C, NTRK1, EDNRB, GNAS, TP53, MLH1, JAG1, SLC26A4, GOLGA5, PMS2, SDHAF2, MSH2, KLLN, PTEN, FOXI1,
WRN, AKT1, MEN1, MINPP1, CCDC6, ITS, DICER1, TRIM24, KCNQ1OT1, AIP, CDC73, PRKCA, RET, APC, SDHD, NF1, SSTR5, NCOA4, L1CAM, PIK3CA, CDKN1B, TRIM33, PRKAR1A, IDH1, CHEK2,
KCNJ10, KIF1B, GDNF, ECE1, NRTN, EDN3, NSD1, SDHC

Gene list: neoplasm of the endocrine system
A tumor (abnormal growth of tissue) of the endocrine system. (Human Phenotype Ontology, HP_0100568)
Link: http://compbio.charite.de/hpoweb/showterm?id=HP:0100568
